Organism: Canis lupus familiaris
Source: Gene Ontology annotations
Aspect: molecular function
Evidence codes: IEA electronic annotation

Genes annotated directly (1):
- AQP1 (aquaporin 1): enables, IEA

Further genes annotated to more specific terms (148):
- KCNN3 (potassium calcium-activated channel subfamily N member 3)
- ATP1B1 (ATPase Na+/K+ transporting subunit beta 1)
- KCNA2 (potassium voltage-gated channel subfamily A member 2)
- KCNK6 (potassium two pore domain channel subfamily K member 6)
- MCOLN1 (mucolipin TRP cation channel 1)
- KCNE3 (potassium voltage-gated channel subfamily E regulatory subunit 3)
- KCNMA1 (potassium calcium-activated channel subfamily M alpha 1)
- LRRC26 (leucine rich repeat containing 26)
- KCNH5 (potassium voltage-gated channel subfamily H member 5)
- A0A8I3NFJ8
- SLC12A4 (solute carrier family 12 member 4)
- KCNJ13 (potassium inwardly rectifying channel subfamily J member 13)
- KCNQ3 (potassium voltage-gated channel subfamily Q member 3)
- GRIK5 (glutamate ionotropic receptor kainate type subunit 5)
- KCNC1 (potassium voltage-gated channel subfamily C member 1)
- HCN3 (hyperpolarization activated cyclic nucleotide gated potassium channel 3)
- KCNAB2 (potassium voltage-gated channel subfamily A regulatory beta subunit 2)
- SLC24A2 (solute carrier family 24 member 2)
- KCNH2 (potassium voltage-gated channel subfamily H member 2)
- KCNV1 (potassium voltage-gated channel modifier subfamily V member 1)
- KCNA7 (potassium voltage-gated channel subfamily A member 7)
- KCNE5 (potassium voltage-gated channel subfamily E regulatory subunit 5)
- SLC12A1 (solute carrier family 12 member 1)
- KCNJ12 (potassium inwardly rectifying channel subfamily J member 12)
- SLC12A9 (solute carrier family 12 member 9)
- CNGA4 (cyclic nucleotide gated channel subunit alpha 4)
- KCNQ2 (potassium voltage-gated channel subfamily Q member 2)
- ATP4A (ATPase H+/K+ transporting subunit alpha)
- KCNH1 (potassium voltage-gated channel subfamily H member 1)
- KCNT1 (potassium sodium-activated channel subfamily T member 1)
- KCNJ11 (potassium inwardly rectifying channel subfamily J member 11)
- PKD2L1 (polycystin 2 like 1, transient receptor potential cation channel)
- KCNK3 (potassium two pore domain channel subfamily K member 3)
- KCNC4 (potassium voltage-gated channel subfamily C member 4)
- KCNS2 (potassium voltage-gated channel modifier subfamily S member 2)
- KCNK9 (potassium two pore domain channel subfamily K member 9)
- KCNK12 (potassium two pore domain channel subfamily K member 12)
- KCNA3 (potassium voltage-gated channel subfamily A member 3)
- KCNMB4 (potassium calcium-activated channel subfamily M regulatory beta subunit 4)
- KCNT2 (potassium sodium-activated channel subfamily T member 2)
- SLC9A4 (solute carrier family 9 member A4)
- KCNK4 (potassium two pore domain channel subfamily K member 4)
- SLC12A7 (solute carrier family 12 member 7)
- SLC9A8 (solute carrier family 9 member A8)
- KCNK2 (potassium two pore domain channel subfamily K member 2)
- SLC9C1 (solute carrier family 9 member C1)
- KCNAB3 (potassium voltage-gated channel subfamily A regulatory beta subunit 3)
- MCOLN3 (mucolipin TRP cation channel 3)
- KCNN4 (potassium calcium-activated channel subfamily N member 4)
- KCNN1 (potassium calcium-activated channel subfamily N member 1)
- SLC9A6 (solute carrier family 9 member A6)
- KCNH6 (potassium voltage-gated channel subfamily H member 6)
- HCN1 (hyperpolarization activated cyclic nucleotide gated potassium channel 1)
- A0A8I3N421
- KCNS1 (potassium voltage-gated channel modifier subfamily S member 1)
- KCNG1 (potassium voltage-gated channel modifier subfamily G member 1)
- KCNB2 (potassium voltage-gated channel subfamily B member 2)
- KCNH3 (potassium voltage-gated channel subfamily H member 3)
- KCNJ2 (potassium inwardly rectifying channel subfamily J member 2)
- KCNB1 (potassium voltage-gated channel subfamily B member 1)
- CCDC51 (coiled-coil domain containing 51)
- TRPM5 (transient receptor potential cation channel subfamily M member 5)
- SLC9A2 (solute carrier family 9 member A2)
- GRIK3 (glutamate ionotropic receptor kainate type subunit 3)
- ATP1A3 (ATPase Na+/K+ transporting subunit alpha 3)
- KCNK17 (potassium two pore domain channel subfamily K member 17)
- KCNQ5 (potassium voltage-gated channel subfamily Q member 5)
- KCNS3 (potassium voltage-gated channel modifier subfamily S member 3)
- KCNK10 (potassium two pore domain channel subfamily K member 10)
- KCNH7 (potassium voltage-gated channel subfamily H member 7)
- SLC24A3 (solute carrier family 24 member 3)
- KCNJ14 (potassium inwardly rectifying channel subfamily J member 14)
- SLC12A6 (solute carrier family 12 member 6)
- KCNK15 (potassium two pore domain channel subfamily K member 15)
- SLC9D1 (solute carrier family 9 member D1)
- KCNK5 (potassium two pore domain channel subfamily K member 5)
- KCNJ6 (potassium inwardly rectifying channel subfamily J member 6)
- KCNA10 (potassium voltage-gated channel subfamily A member 10)
- KCNK16 (potassium two pore domain channel subfamily K member 16)
- KCNE2 (potassium voltage-gated channel subfamily E regulatory subunit 2)
- NRROS (negative regulator of reactive oxygen species)
- KCNG4 (potassium voltage-gated channel modifier subfamily G member 4)
- SLC9A3 (solute carrier family 9 member A3)
- KCNJ1 (potassium inwardly rectifying channel subfamily J member 1)
- KCNH8 (potassium voltage-gated channel subfamily H member 8)
- KCNK13 (potassium two pore domain channel subfamily K member 13)
- KCNC2 (potassium voltage-gated channel subfamily C member 2)
- SLC9C2 (solute carrier family 9 member C2 (putative))
- HCN4 (hyperpolarization activated cyclic nucleotide gated potassium channel 4)
- SCN2B (sodium voltage-gated channel beta subunit 2)
- KCNG3 (potassium voltage-gated channel modifier subfamily G member 3)
- KCNJ15 (potassium inwardly rectifying channel subfamily J member 15)
- KCNA5 (potassium voltage-gated channel subfamily A member 5)
- KCNC3 (potassium voltage-gated channel subfamily C member 3)
- KCNF1 (potassium voltage-gated channel modifier subfamily F member 1)
- KCNK18 (potassium two pore domain channel subfamily K member 18)
- ABCC8 (ATP binding cassette subfamily C member 8)
- KCNMB3 (potassium calcium-activated channel subfamily M regulatory beta subunit 3)
- KCNU1 (potassium calcium-activated channel subfamily U member 1)
- KCNJ3 (potassium inwardly rectifying channel subfamily J member 3)
- ATP1A1 (ATPase Na+/K+ transporting subunit alpha 1)
- KCNJ9 (potassium inwardly rectifying channel subfamily J member 9)
- KCND1 (potassium voltage-gated channel subfamily D member 1)
- SLC24A1 (solute carrier family 24 member 1)
- SLC24A5 (solute carrier family 24 member 5)
- HCN2 (hyperpolarization activated cyclic nucleotide gated potassium and sodium channel 2)
- KCNV2 (potassium voltage-gated channel modifier subfamily V member 2)
- KCNQ4 (potassium voltage-gated channel subfamily Q member 4)
- KCND3 (potassium voltage-gated channel subfamily D member 3)
- ABCC9 (ATP binding cassette subfamily C member 9)
- KCNK1 (potassium two pore domain channel subfamily K member 1)
- SLC12A2 (solute carrier family 12 member 2)
- LRRC55 (leucine rich repeat containing 55)
- SLC12A8 (solute carrier family 12 member 8)
- KCNIP2 (potassium voltage-gated channel interacting protein 2)
- KCNJ16 (potassium inwardly rectifying channel subfamily J member 16)
- KCNJ8 (potassium inwardly rectifying channel subfamily J member 8)
- PKD2 (polycystin 2, transient receptor potential cation channel)
- KCNMB2 (potassium calcium-activated channel subfamily M regulatory beta subunit 2)
- ATP12A (ATPase H+/K+ transporting non-gastric alpha2 subunit)
- ATP1A2 (ATPase Na+/K+ transporting subunit alpha 2)
- GRIK2 (glutamate ionotropic receptor kainate type subunit 2)
- SLC24A4 (solute carrier family 24 member 4)
- KCNAB1 (potassium voltage-gated channel subfamily A regulatory beta subunit 1)
- SLC12A3 (solute carrier family 12 member 3)
- KCNA1 (potassium voltage-gated channel subfamily A member 1)
- SNAP25 (synaptosome associated protein 25)
- KCNH4 (potassium voltage-gated channel subfamily H member 4)
- TMEM38A (transmembrane protein 38A)
- A0A8I3P4I4
- KCNA4 (potassium voltage-gated channel subfamily A member 4)
- CLNS1A (chloride nucleotide-sensitive channel 1A)
- LRRC52 (leucine rich repeat containing 52)
- SLC9A7 (solute carrier family 9 member A7)
- KCNMB1 (potassium calcium-activated channel subfamily M regulatory beta subunit 1)
- KCNJ10 (potassium inwardly rectifying channel subfamily J member 10)
- SLC9A5 (solute carrier family 9 member A5)
- KCNA6 (potassium voltage-gated channel subfamily A member 6)
- A0A8I3PYI8
- KCNN2 (potassium calcium-activated channel subfamily N member 2)
- TMEM38B (transmembrane protein 38B)
- KCNK7 (potassium two pore domain channel subfamily K member 7)
- SLC9A9 (solute carrier family 9 member A9)
- TMEM175 (transmembrane protein 175)
- KCND2 (potassium voltage-gated channel subfamily D member 2)
- SLC12A5 (solute carrier family 12 member 5)
- SLC9A1 (solute carrier family 9 member A1)
- KCNQ1 (potassium voltage-gated channel subfamily Q member 1)

GO term: potassium ion transmembrane transporter activity
Enables the transfer of potassium ions (K+) from one side of a membrane to the other.
Identifier: GO:0015079
Synonyms: potassium transporter activity
Parent terms: is a metal ion transmembrane transporter activity
Child terms with annotated genes: potassium channel activity (117); P-type potassium transmembrane transporter activity (6); potassium:sodium symporter activity (3); potassium:chloride symporter activity (9); solute:potassium antiporter activity (17)
